# decreased lumbar vertebrae number

Organism: Mus musculus (genes given as human orthologs)
Source: Harmonizome dataset MPO Gene-Phenotype Associations
Set type: phenotype
Association: gene-phenotype associations from phenotyping studies of knockout mice
Measurement: association by various assays depending on phenotype

reduced number of the six bony segments of the spine located anterior to the sacral vertebrae and posterior to the thoracic vertebrae (Mammalian Phenotype Ontology, MP_0004647)

Genes (23):
ASXL1, BMP7, BRDT, CBX5, DLL1, DSCC1, EFNA1, ESCO1, FST, HOXD11, JMJD1C, KAT2A, LASP1, MTA1, NOTO, NRARP, PPP5C, PSIP1, SLC44A5, SPNS2, TM9SF4, UBA2, WNT3A

Link: http://www.informatics.jax.org/searches/Phat.cgi?id=MP:0004647
